Organism: Gallus gallus
Source: Gene Ontology annotations
Aspect: molecular function
Evidence codes: IEA electronic annotation

Genes annotated directly (1):
- LPGAT1: enables, IEA

GO term: lysophosphatidylethanolamine acyltransferase activity
Catalysis of the transfer of acyl groups from an acyl-CoA to lysophosphatidylethanolamine.
Identifier: GO:0071618
Parent terms: is a lysophospholipid acyltransferase activity
